Gene set: 15720813-TableS2a
Species: Homo sapiens
Database: Harmonizome dataset GeneSigDB Published Gene Signatures
Study: PMID:15720813
Link: http://genesigdb.org/genesigdb/signaturedetail.jsp?signatureId=15720813-TableS2a
Set type: PubMedID
Association: gene-PubMedID associations by PubMedID of publication reporting gene signature
Measurement: association by data aggregation

Genes (79):
SRPX, DST, CAPG, ABL1, VIM, PIM1, FCGR3A, SERPINB2, RHBDF1, CLIC1, CD68, HLA-DQB1, TK2, CYFIP1, EIF2B2, NR2F1, PTGS1, PLEK, CASP4, SPEG, SERPINH1, IGFBP2, LMO2, VEGFA, PSIP1,
CMC4, POSTN, GAB1, MSN, APOE, PNPLA4, ALOX15B, DENND2B, IFI16, DNAJB1, ITPRIP, CKS2, BCL2A1, DYRK3, JUNB, MNDA, CD163, CAV1, ST14, PFN1, IQGAP1, TP53I3, ZMYM6, EGR1, DHX38,
PLP2, IGFBP5, RPL10, MUC1, DEPP1, EZR, FCER1G, AP1G1, TMED9, VCAM1, TMEM219, RFC3, HNRNPF, RGS16, MT2A, TPD52, ACAD11, ABCC3, NFKBIA, TMEM234, HLA-DRA, CA3, TNC, EYA2, AKAP12,
EGFR, UBD, MT1X, PTGER4
